# altered reverse cholesterol transport pathway

Organism: Homo sapiens
Source: Rat Genome Database Pathway Ontology annotations
Evidence codes: IDA direct assay

An impaired pathway of reverse cholesterol transport and efflux can pose a risk for the development of cardiovascular disease. This varies in severity and manifestation depending on which gene in the pathway is affected.

Genes annotated directly (1):
- ABCA1 (ATP binding cassette subfamily A member 1): IDA PMID:11086027

Identifier: PW:0000544
Parent terms: is a altered lipoprotein metabolic pathway; is a reverse cholesterol transport pathway; is a altered cholesterol transport pathway
